Organism: Homo sapiens
Source: ChEA3 tissue library, osteoblast
Content: genes co-expressed with the factor in samples of this tissue

Co-expressed genes (299):
SDC2, ID4, JAG1, AKT3, PLCB1, RP11-693N9.2, PRR5L, DSTN, SLC12A6, DACT1, MMP16, ROCK2, HSPB2, KAZN, SASH1, MSRB3, EN1, SLC1A4, CALHM5, GHR, STK32B, GUCY1B1, DBNDD2, HIVEP1, HEYL,
RC3H2, REM1, NOTCH3, STK17A, ADAMTS2, RAB23, DLX5, FERMT2, PARVA, CRYAB, DRD1, ABLIM1, SEPTIN11, NTN4, JADE3, RWDD4, ARHGAP42, RDX, RIPK4, ENAH, NPTN, CRIP1, AGTPBP1, AGT, ZNF532,
KLHL42, DSP, EDNRA, EIF4E3, TMTC2, WDR41, ACTA2, AC013461.1, SMYD2, VN1R83P, ATP5PBP5, SORBS2, TMEM168, KRAS, PAFAH1B1, SLC36A1, NCKAP1, PYROXD1, SOX6, ANKFN1, MAPK1, PDE3A, VCL, SEPTIN5, SNX4,
INHBA, TRAF5, NAP1L3, ZMYND11, KCNE4, CTTNBP2NL, KCNA1, DLG3, MTMR2, KDM1B, KIT, AZIN1, C5orf24, PRKG1, MCF2, ZFP69, IGF1R, SBDS, PABIR1, ARHGAP21, SHOC2, FSTL1, HIPK1, TPPP3, SLC38A1,
ALCAM, INSYN1, PRKACB, LRRC4C, CPE, ZNF469, ARSB, UGDH, SMURF1, COMMD2, DIXDC1, HSPA8P4, NUDT10, ZNF25, CPQ, PLS3, PPIC, PTGER4, PIEZO2, SLC37A3, PRPS1P2, CCSER2, PPM1L, RNF152, EMILIN2,
SPARC, VCAN, BPGM, C6orf132, CNTN4, USP25, COL14A1, ZIC4, RAB11FIP2, LUZP2, ATL1, ACTR2, EPS8, CYTH3, SLCO1C1, PHF20, CDKL5, CAP2, MTMR9, ZBED3, IL17D, ALDH1L2, GSK3B, SGPL1, TFCP2,
PANK3, CCN2, C22orf23, TSEN15, DPP8, ENOX2, CD58, ARSJ, JAK2, IDE, ANKRD50, HEATR5A, YWHAH, POPDC1, DPY19L3, ANKRD6, CFL2, ENPEP, PDLIM5, ALKBH8, GNB4, STX2, NKAIN2, FNBP1, ALDH4A1,
KLHL20, LGALSL, RNF19A, TRIM5, KBTBD7, SHLD2, OLFML2A, KIAA1217, PPFIBP2, GNAQ, ADGRL3, RP11-258C19.4, GUCY1A1, KIF1B, MEX3B, RHOJ, PIGK, ZHX1, PCDH1, MYLK4, ABHD13, MTCL2, TET3, GUCY2C, RAVER2,
RADIL, HAPLN3, FITM2, KCNMB1, GALNT1, SLAIN2, TMEM267, FARP1, MFAP3, HECTD2, MTMR6, ZBTB6, MAN1A2, NCOA7, HS6ST1, EPHA5, IPCEF1, ARPC5, BACH2, BLMH, KIF5B, KMT5B, FPGT, FCF1P2, RHOT1,
RAB30, LRP6, NUDT11, FXYD1, DICER1, USP16, DEFB124, ZNF30, RP11-12A20.4, XYLT1, MCU, KRT9, IL20RA, FAM106C, ANK1, ZNF507, RP1-186E20.1, COL5A2, EPM2A, PALM2AKAP2, MAN2A1, LDB3, CAMSAP2, PIK3C2B, RAB31,
ZNF34, C3orf70, UTP14C, SMIM13, USP47, RP11-56M3.1, LPP, PRDM2, MORF4L1, SLC30A4, NACAD, STK38L, IFNGR1, CLOCK, SCYL2, LIG4, TEAD1, SOS2, IREB2, FHL1, SLC7A11, BMP1, DAP3P2, RAP1GDS1, IVNS1ABP,
HMCN1, SLC9B1, UBLCP1, ADSS2, SGMS2, MYO6, PKDREJ, PSAT1, ZNF649, VAMP7, CAB39L, AFAP1, TRAF6, VAPB, SNX25P1, MYOF, RIT1, FAM107B, XK, TERF1, NAB1, SMC6, GLIPR2, SCML2P2

Transcription factor: HEY2 (hes related family bHLH transcription factor with YRPW motif 2)
